# Vogt-Koyanagi-Harada syndrome

Organism: Homo sapiens
Source: Enrichr library Rare Diseases AutoRIF ARCHS4 Predictions
Set type: genes associated with a disease
Resource: https://amp.pharm.mssm.edu/geneshot/

Genes (200):
PARP14, NOD2, ZNFX1, HLA-B, TYMP, TNFRSF1B, THEMIS2, MYO1F, ARHGEF1, EMILIN2, SLAMF7, SIGLEC9, IL17RA, AP5B1, RPS6KA1, LGALS9, CD48, SPI1, RHOG, OAS1, EFHD2, TRAF1, LAPTM5, MYO1G, STX11,
SIGLEC1, OGFR, CASP4, LCP2, SASH3, TLR2, NBEAL2, CCDC88B, TRIM22, IRF9, DOCK8, TAP1, RASSF5, AKNA, OAS2, PARP10, FMNL1, RELT, SBNO2, IRF5, CD40, PTK2B, PPM1M, AQP9, FGR,
MYO9B, NFKBIE, PIK3CD, ARHGAP45, MX2, EVI2B, PLCB2, ACSL1, SMAP2, CTSS, PLEKHO2, HLA-A, TYK2, EHD1, CD53, NCF1C, ARAP1, PRKCD, ARHGAP30, PPP1R18, LILRB3, NCF1, MPEG1, TCIRG1, TLR8,
CSK, GBP2, PARP12, LCP1, CD4, LSP1, ZC3H12A, HCLS1, PTPRE, IL6R, PIK3R5, TNIP1, MYD88, CYTH4, CD274, TFEB, IRF7, SUN2, TNFRSF14, RNF149, MOB3A, TMEM127, SLC15A3, ADCY7, PILRA,
LYN, PTPRC, TNFAIP2, NFKB1, AMPD3, PLEKHO1, C5AR1, UNC93B1, KLF13, ELF4, SLC43A2, ALOX5, LILRB1, ITGAX, MAN2B1, DDX60L, SUSD6, ELL, WIPF1, HCK, IKZF1, TNFAIP8, GPR132, ARHGAP27, NCF1B,
NFKB2, APBB1IP, LILRB4, NINJ1, CCR5, SH3BP1, LITAF, JAK3, LILRA6, TEP1, CSF2RB, MGAT1, GMIP, TRIM25, RAPGEF1, IL10RA, NADK, BCL3, APOBR, CORO1A, ADA2, ARHGAP4, EPSTI1, APOL6, RIN3,
PIK3AP1, TICAM1, ADAM8, RELB, ARRB2, IL4R, GPSM3, NCF2, PTAFR, FCGR2C, TGFB1, EHBP1L1, TBXAS1, DHX58, ISG20, CCR1, HLA-DRB1, ARHGAP25, SIPA1, PSD4, CDC42SE1, PTPN6, VASP, AOAH, APOL3,
HLA-E, STXBP2, NCKAP1L, RUNX3, GRK2, LILRB2, HELZ2, ADORA2A, SQOR, IRF1, OSCAR, STAT6, DOCK2, RNF19B, CYTH1, VAV1, SECTM1, NLRC5, ADGRE5, WAS, ADGRE2, PARVG, STAT5A, FGD2, DTX3L
